Organism: Homo sapiens
Source: Alliance of Genome Resources disease annotations
Evidence codes: IAGP association of genotype and phenotype

Associated genes (1):
- AMPD2 (adenosine monophosphate deaminase 2): implicated, IAGP

Disease: hereditary spastic paraplegia 63
A hereditary spastic paraplegia that has material basis in mutation in the AMPD2 gene on chromosome 1p13.
Identifier: DOID:0110814
Synonyms: autosomal recessive spastic paraplegia 63; spastic paraplegia 63; SPG63
Parent terms: is a autosomal recessive disease; is a hereditary spastic paraplegia
